Organism: Homo sapiens
Source: Harmonizome dataset CCLE Cell Line Gene Mutation Profiles
Set type: cell line
Association: gene-cell line associations by mutation of gene in cell line
Measurement: gene mutation by hybrid capture sequencing

Genes (75):
- ALPK2 (alpha kinase 2)
- KSR1 (kinase suppressor of ras 1)
- BRD2 (bromodomain containing 2)
- PRKDC (protein kinase, DNA-activated, catalytic subunit)
- MAML3 (mastermind like transcriptional coactivator 3)
- ADGRG4 (adhesion G protein-coupled receptor G4)
- FBN2 (fibrillin 2)
- ADAM28 (ADAM metallopeptidase domain 28)
- TMEM123 (transmembrane protein 123)
- GRIA3 (glutamate ionotropic receptor AMPA type subunit 3)
- HIF1A (hypoxia inducible factor 1 subunit alpha)
- PAX5 (paired box 5)
- PIM2 (Pim-2 proto-oncogene, serine/threonine kinase)
- TLK1 (tousled like kinase 1)
- EP300 (EP300 lysine acetyltransferase)
- CXCL10 (C-X-C motif chemokine ligand 10)
- INSRR (insulin receptor related receptor)
- NPR1 (natriuretic peptide receptor 1)
- CREB3L2 (cAMP responsive element binding protein 3 like 2)
- DDR2 (discoidin domain receptor tyrosine kinase 2)
- HNF1A (HNF1 homeobox A)
- MAP3K1 (mitogen-activated protein kinase kinase kinase 1)
- DIP2C (DIP2 acetate--CoA ligase C (putative))
- ADARB2 (adenosine deaminase RNA specific B2 (inactive))
- CLK3 (CDC like kinase 3)
- EPHA3 (EPH receptor A3)
- CHL1 (cell adhesion molecule L1 like)
- ETV1 (ETS variant transcription factor 1)
- EDN1 (endothelin 1)
- IGF1R (insulin like growth factor 1 receptor)
- FGFR3 (fibroblast growth factor receptor 3)
- TTN (titin)
- SEPTIN9 (septin 9)
- TRPS1 (transcriptional repressor GATA binding 1)
- FNTA (farnesyltransferase, CAAX box, subunit alpha)
- RPS6KA5 (ribosomal protein S6 kinase A5)
- GAS7 (growth arrest specific 7)
- TOP1 (DNA topoisomerase I)
- WT1 (WT1 transcription factor)
- TRIM33 (tripartite motif containing 33)
- PTPRT (protein tyrosine phosphatase receptor type T)
- ACVRL1 (activin A receptor like type 1)
- PGR (progesterone receptor)
- NCAM1 (neural cell adhesion molecule 1)
- PAX3 (paired box 3)
- CNTN6 (contactin 6)
- PIKFYVE (phosphoinositide kinase, FYVE-type zinc finger containing)
- TLE1 (TLE family member 1, transcriptional corepressor)
- NR1H2 (nuclear receptor subfamily 1 group H member 2)
- FANCD2 (FA complementation group D2)
- NCOA3 (nuclear receptor coactivator 3)
- VEGFC (vascular endothelial growth factor C)
- NLK (nemo like kinase)
- DACH1 (dachshund family transcription factor 1)
- AKAP12 (A-kinase anchoring protein 12)
- GRIK1 (glutamate ionotropic receptor kainate type subunit 1)
- CDK11B (cyclin dependent kinase 11B)
- CHD8 (chromodomain helicase DNA binding protein 8)
- ILK (integrin linked kinase)
- ADAM17 (ADAM metallopeptidase domain 17)
- FGFR4 (fibroblast growth factor receptor 4)
- RECQL4 (RecQ like helicase 4)
- MAP3K14 (mitogen-activated protein kinase kinase kinase 14)
- FN1 (fibronectin 1)
- PDE4DIP (phosphodiesterase 4D interacting protein)
- FLI1 (Fli-1 proto-oncogene, ETS transcription factor)
- MAPK12 (mitogen-activated protein kinase 12)
- CXCL12 (C-X-C motif chemokine ligand 12)
- PIP5K1A (phosphatidylinositol-4-phosphate 5-kinase type 1 alpha)
- NEK3 (NIMA related kinase 3)
- PAQR4 (progestin and adipoQ receptor family member 4)
- MSH3 (mutS homolog 3)
- GUCY2C (guanylate cyclase 2C)
- KDR (kinase insert domain receptor)
- TRPM7 (transient receptor potential cation channel subfamily M member 7)

Gene set: H4
